Organism: Homo sapiens
Source: Enrichr library lncHUB lncRNA Co-Expression
Set type: genes whose expression correlates most with the named gene across public RNA-seq samples
Resource: https://amp.pharm.mssm.edu/lnchub/

Genes (100):
- OR9Q1 (olfactory receptor family 9 subfamily Q member 1)
- SLC35G4 (solute carrier family 35 member G4)
- PPM1M (protein phosphatase, Mg2+/Mn2+ dependent 1M)
- ITGAL (integrin subunit alpha L)
- MICAL1 (microtubule associated monooxygenase, calponin and LIM domain containing 1)
- BIN2 (bridging integrator 2)
- FMNL1 (formin like 1)
- WAS (WASP actin nucleation promoting factor)
- ITPRIPL1 (ITPRIP like 1)
- EVI2B (ecotropic viral integration site 2B)
- GPSM3 (G protein signaling modulator 3)
- ADGRE2 (adhesion G protein-coupled receptor E2)
- TMEM225 (transmembrane protein 225)
- TYROBP (transmembrane immune signaling adaptor TYROBP)
- RAC2 (Rac family small GTPase 2)
- LCP2 (lymphocyte cytosolic protein 2)
- IKZF1 (IKAROS family zinc finger 1)
- GPR65 (G protein-coupled receptor 65)
- BTK (Bruton tyrosine kinase)
- HCST (hematopoietic cell signal transducer)
- LAPTM5 (lysosomal protein transmembrane 5)
- SELPLG (selectin P ligand)
- RNF166 (ring finger protein 166)
- SASH3 (SAM and SH3 domain containing 3)
- GMIP (GEM interacting protein)
- ADGRE5 (adhesion G protein-coupled receptor E5)
- APOBEC3F (apolipoprotein B mRNA editing enzyme catalytic subunit 3F)
- IL12RB1 (interleukin 12 receptor subunit beta 1)
- LST1 (leukocyte specific transcript 1)
- DOCK2 (dedicator of cytokinesis 2)
- AIF1 (allograft inflammatory factor 1)
- LY9 (lymphocyte antigen 9)
- CYTH4 (cytohesin 4)
- SIPA1 (signal-induced proliferation-associated 1)
- PATL2 (PAT1 homolog 2)
- PROP1 (PROP paired-like homeobox 1)
- ARHGAP25 (Rho GTPase activating protein 25)
- MAP4K1 (mitogen-activated protein kinase kinase kinase kinase 1)
- PLEKHO1 (pleckstrin homology domain containing O1)
- AKNA (AT-hook transcription factor)
- S1PR4 (sphingosine-1-phosphate receptor 4)
- RGS19 (regulator of G protein signaling 19)
- CIITA (class II major histocompatibility complex transactivator)
- RHOG (ras homolog family member G)
- NLRC3 (NLR family CARD domain containing 3)
- DOK2 (docking protein 2)
- ZYX (zyxin)
- RASSF1 (Ras association domain family member 1)
- PARVG (parvin gamma)
- RCSD1 (RCSD domain containing 1)
- APOBEC3D (apolipoprotein B mRNA editing enzyme catalytic subunit 3D)
- CD37 (CD37 molecule)
- NRROS (negative regulator of reactive oxygen species)
- ARRDC5 (arrestin domain containing 5)
- CORO1A (coronin 1A)
- TIPE2 (TNF alpha induced protein 8 like 2)
- PPP1R18 (protein phosphatase 1 regulatory subunit 18)
- PLEK (pleckstrin)
- MYO9B (myosin IXB)
- SPI1 (Spi-1 proto-oncogene)
- ICAM3 (intercellular adhesion molecule 3)
- SCIMP (SLP adaptor and CSK interacting membrane protein)
- SNX20 (sorting nexin 20)
- CD48 (CD48 molecule)
- WIPF1 (WAS/WASL interacting protein family member 1)
- C19orf38 (chromosome 19 open reading frame 38)
- INPP5D (inositol polyphosphate-5-phosphatase D)
- CD53 (CD53 molecule)
- LIMD2 (LIM domain containing 2)
- VAV1 (vav guanine nucleotide exchange factor 1)
- ARHGAP30 (Rho GTPase activating protein 30)
- KLRG1 (killer cell lectin like receptor G1)
- LYL1 (LYL1 basic helix-loop-helix family member)
- ZNF333 (zinc finger protein 333)
- ARHGAP9 (Rho GTPase activating protein 9)
- FERMT3 (FERM domain containing kindlin 3)
- MYO1F (myosin IF)
- HVCN1 (hydrogen voltage gated channel 1)
- SLAMF6 (SLAM family member 6)
- NCF4 (neutrophil cytosolic factor 4)
- PTPRC (protein tyrosine phosphatase receptor type C)
- RASGRP2 (RAS guanyl releasing protein 2)
- RASAL3 (RAS protein activator like 3)
- GIMAP2 (GTPase, IMAP family member 2)
- FLI1 (Fli-1 proto-oncogene, ETS transcription factor)
- JAK3 (Janus kinase 3)
- PIK3CD (phosphatidylinositol-4,5-bisphosphate 3-kinase catalytic subunit delta)
- NCKAP1L (NCK associated protein 1 like)
- TAAR5 (trace amine associated receptor 5)
- PHF19 (PHD finger protein 19)
- LAT2 (linker for activation of T cells family member 2)
- TMC8 (transmembrane channel like 8)
- FAM78A (family with sequence similarity 78 member A)
- ACAP1 (ArfGAP with coiled-coil, ankyrin repeat and PH domains 1)
- FES (FES proto-oncogene, tyrosine kinase)
- FNBP1 (formin binding protein 1)
- PARP15 (poly(ADP-ribose) polymerase family member 15)
- DOK3 (docking protein 3)
- IGFLR1 (IGF like family receptor 1)
- GRAPL (GRB2 related adaptor protein like)

Set: LINC01841
